Gene list: Simple Obesity
Species: Homo sapiens
Database: Harmonizome dataset DisGeNET Gene-Disease Associations
Link: https://www.disgenet.org/browser/0/1/0/C0451819
Set type: disease
Association: gene-disease associations curated from genetic association studies
Measurement: genetic association by data aggregation from genome-wide association and other genetic association studies

Genes (9):
- COX4I1 (cytochrome c oxidase subunit 4I1)
- CRP (C-reactive protein)
- CS (citrate synthase)
- LEP (leptin)
- MT-ND5 (mitochondrially encoded NADH dehydrogenase 5)
- NDUFA12 (NADH:ubiquinone oxidoreductase subunit A12)
- REN (renin)
- RENBP (renin binding protein)
- UCP2 (uncoupling protein 2)
